# motile cilium assembly

Organism: Canis lupus familiaris
Source: Gene Ontology annotations
Aspect: biological process
Evidence codes: IBA biological aspect of ancestor; IEA electronic annotation

The aggregation, arrangement and bonding together of a set of components to form a motile cilium.

Genes annotated directly: involved in, IBA; IEA (8):
A0A8I3NTK6, AHI1, DNAAF3, DYNLL1, MCIDAS, RSPH9, SPATA6, ZMYND10

Genes annotated directly: involved in, IEA (5):
- DNAAF1 (dynein axonemal assembly factor 1)
- FOXJ1 (forkhead box J1)
- SPAG17 (sperm associated antigen 17)
- CFAP221 (cilia and flagella associated protein 221)
- DNAAF11 (dynein axonemal assembly factor 11)

Further genes annotated to more specific terms (38):
- A0A8I3RSS6
- ARMC12 (armadillo repeat containing 12)
- ARMC2 (armadillo repeat containing 2)
- BBOF1 (basal body orientation factor 1)
- CCDC146 (coiled-coil domain containing 146)
- CCDC181 (coiled-coil domain containing 181)
- CEP131 (centrosomal protein 131)
- CFAP157 (cilia and flagella associated protein 157)
- CFAP20 (cilia and flagella associated protein 20)
- CFAP206 (cilia and flagella associated protein 206)
- CFAP43 (cilia and flagella associated protein 43)
- CFAP44 (cilia and flagella associated protein 44)
- CFAP47 (cilia and flagella associated protein 47)
- CFAP54 (cilia and flagella associated protein 54)
- CFAP61 (cilia and flagella associated protein 61)
- CFAP65 (cilia and flagella associated protein 65)
- CFAP97D1 (CFAP97 domain containing 1)
- DNAH1 (dynein axonemal heavy chain 1)
- DNAH12 (dynein axonemal heavy chain 12)
- DNAH3 (dynein axonemal heavy chain 3)
- DNAH7 (dynein axonemal heavy chain 7)
- DRC7 (dynein regulatory complex subunit 7)
- DRC9 (dynein regulatory complex subunit 9)
- DZIP1 (DAZ interacting zinc finger protein 1)
- GK2 (glycerol kinase 2)
- IFT81 (intraflagellar transport 81)
- LOC119881789 (profilin-4)
- LRRC46 (leucine rich repeat containing 46)
- MEIG1 (meiosis/spermiogenesis associated 1)
- MNS1 (meiosis specific nuclear structural 1)
- SPAG6 (sperm associated antigen 6)
- SPEF2 (sperm flagellar 2)
- TBC1D21 (TBC1 domain family member 21)
- TPGS1 (tubulin polyglutamylase complex subunit 1)
- TTC12 (tetratricopeptide repeat domain 12)
- TTLL5 (tubulin tyrosine ligase like 5)
- YIF1B (Yip1 interacting factor homolog B, membrane trafficking protein)
- ZMYND12 (zinc finger MYND-type containing 12)

Identifier: GO:0044458
Parent terms: is a cilium assembly
Child terms with annotated genes: sperm flagellum assembly (38)
